# positive regulation of endodeoxyribonuclease activity

Organism: Homo sapiens
Source: miEAA, miRPathDB GO Biological process mature

microRNAs (2):
- hsa-miR-654-3p
- hsa-miR-615-3p
